# FLYWCH1 (FLYWCH-type zinc finger 1)

Organism: Homo sapiens
Source: ChEA3 tissue library, lung
Content: genes co-expressed with the factor in samples of this tissue

Co-expressed genes (300):
ANAPC2, TSC2, MIB2, ZDHHC8, ZNF316, REXO1, CAPN15, SH2B1, TNK2, TAOK2, ARFGAP1, LZTR1, SIN3B, DMPK, HDAC7, MED15, SNRNP70, TAF1C, MAN2C1, RP11-958N24.1, MAPK8IP3, PIEZO1, EML3, TYK2, SELENOO,
CLCN7, RAB11FIP3, FBRS, PPP6R2, TMEM259, GAK, FHIP2B, LMF2, LENG8, RHOT2, TUBGCP6, INPP5E, TMEM94, NRBP2, CNOT12, NCKAP5L, SORBS3, INO80E, ENGASE, SBF1, DOT1L, CEP170B, CRAMP1, STK11, CIC,
PXN, ARHGEF17, FHOD1, MINK1, STK25, EME2, SYMPK, PRR12, PKD1, RP11-1212A22.1, MAP7D1, MED25, PIGQ, NPEPL1, MLLT1, TJAP1, DGKQ, CSNK1D, TCF25, PCED1A, MAPK11, HDAC10, MBD6, SF1, PPP1R12C,
ZC3H7B, ARHGEF1, HEXD, SH3GLB2, FAM193B, POFUT2, SLC38A10, KMT2B, NCOR2, GIGYF1, TOR4A, FBRSL1, EHBP1L1, EVI5L, PLEKHH3, TBC1D9B, LMNTD2, ARHGDIA, TNRC18, ZMIZ2, ALS2CL, ATXN2L, SLC12A4, MAP3K11, DNM2,
INTS1, PLEKHM2, RABEP2, AKAP17A, AC000078.5, PLEC, FAAP100, AP2A1, ZNF862, TFE3, DMWD, ANO8, FCHSD1, SLC26A1, IDUA, PKD1P1, ZSWIM8, BTBD2, PCNX3, BICRA, RHBDF1, SRRM2, NPDC1, RNF44, E4F1,
USP35, SCAF1, TBC1D10B, MICALL2, OGFR, SETD1B, UPF1, PHRF1, ATN1, MIER2, FBXL19, PKN1, CLASRP, XAB2, USP19, TOM1L2, LEMD2, MYO15B, ZNF598, ZNF865, ATP13A1, ACIN1, CSNK1G2, ZNF205, SBNO2,
FAM156A, RIPOR1, MYO1C, AGAP3, ZNF444, KHNYN, TP53I13, CIZ1, ABR, CUL9, TELO2, HGS, MZF1, CTBP1, TMEM184B, EDC4, MTA1, SGSM2, SCAP, CTB-50L17.10, TSC22D4, NPHP4, ULK1, SEC16A, KIFC2,
KDM5C, DHX38, KIFC3, ACAP3, XRCC3, TAFAZZIN, NIBAN2, ZXDC, FUS, LDB1, SCNN1D, AGRN, MAN1B1, SLC12A9, PLXNA1, PPIL2, KIF1C, PNPLA7, DNAJB2, UBALD1, GLI4, KLF16, EPS8L2, CC2D1A, NELFB,
EXD3, POLRMT, CTIF, TNS2, MOV10, RABL6, MGRN1, LTBP3, GNB2, CICP14, NLGN2, LAMA5, MOGS, CABIN1, KAT2A, JMJD7-PLA2G4B, AP3D1, MKNK2, PNPLA6, PICK1, WIZ, VPS51, PACS2, MATCAP1, RAB35,
TOP3B, MROH1, SLC39A13, HSF4, GABBR1, CFAP410, SLC2A4RG, SDF4, INF2, SUPT6H, WDR81, LZTS2, BMP1, PLXNB2, ZBTB47, MAP3K6, BCL9L, ZNF282, PLCB3, SFSWAP, IRF3, CDK10, ARRDC1, NPIPA1, LMNA,
KLHL17, ZNF783, HSF1, TRABD, RUSC2, RAB40C, AP5Z1, DAPK3, CEP164, ZNF358, CPSF1, RAPGEF3, ATG4B, EHD2, ARHGEF2, DENND4B, OSBPL7, AKAP8, LRCH4, LMTK3, D2HGDH, PPP1R13L, SRCAP, MBD1, LSS,
RAI1, TBKBP1, NOTCH1, RGL3, SKI, GGA3, ERF, SLC26A11, CHAD, VARS2, PPAN-P2RY11, STK11IP, WASH2P, AP2A2, CC2D1B, DNAJC5, NUMBL, WDR6, ARAP1, UBXN6, ASPSCR1, RXRB, ASB1, DCTN1, RFX1
